Organism: Homo sapiens
Source: DSigDB
Evidence: PubChem bioassay activity

Targets (1):
- TDP1 (tyrosyl-DNA phosphodiesterase 1): Potency 7.4993 uM; Potency 8.4144 uM; Potency 21.136 uM

Compound: benztropine
